Organism: Saccharomyces cerevisiae S288C
Source: Gene Ontology annotations
Aspect: molecular function
Evidence codes: IEA electronic annotation

Genes annotated directly (3):
- NDE1 (NADH-ubiquinone reductase (H(+)-translocating) NDE1): enables, IEA
- NDE2 (NADH-ubiquinone reductase (H(+)-translocating) NDE2): enables, IEA
- NDI1 (NADH-ubiquinone reductase (H(+)-translocating) NDI1): enables, IEA

GO term: NADH dehydrogenase (quinone) (non-electrogenic) activity
Catalysis of the reaction: NADH + H+ + a quinone = NAD+ + a quinol.
Identifier: GO:0050136
Parent terms: is a NADH dehydrogenase activity; is a NAD(P)H dehydrogenase (quinone) activity
Child terms with annotated genes: NADH dehydrogenase (ubiquinone) (non-electrogenic) activity (3)
